# Srf (serum response factor) (part 4 of 5)

Organism: Mus musculus
Source: UniBind robust binding sites
Method: ChIP-seq peaks with a well-placed motif match, within 1000 bases of a transcription start site; from most of the collection's experiments

Genes with a site, most supported first, continued:
Epo, Gnb2, Tfr2, Mepce, Zkscan1, ENSMUSG00000084469, Zfp157, 6330403L08Rik, Mafk, Zdhhc4, ENSMUSG00000089889, Bri3, Baiap2l1, Dmrt1i, Arpc1a, Arpc1b, 2210417A02Rik, Gm15406, Gm42642, Pon3, Thsd7a, Smim30, 1110019D14Rik, Mdfic, Capza2,
Lsm8, ENSMUSG00000106874, Ing3, Wnt16, Ndufa5, Asb15, Lmod2, Wasl, Grm8, Hilpda, Calu, Atp6v1f, Zc3hc1, Mest, Mkln1, Mkln1os, Exoc4, Gm1401, Akr1b8, Bpgm, Cnot4, Nup205, Gm23435, Zc3hav1, Mkrn1,
Gm10244, Trbv20, Cul1, Tmem176b, Osbpl3, ENSMUSG00000086946, Mindy4, Nt5c3, Vmn1r20, ENSMUSG00000093535, Gm45193, Ppm1k, Smarcad1, ENSMUSG00000088832, Mad2l1, Gm43284, Smyd1, Krcc1, Mir8112, Reep1, Vamp5, Retsat, Elmod3, Gm37736, Gm20383,
Tacr1, Lbx2, Ino80b, Mthfd2, Gm43890, Nagk, Exoc6b, Rab11fip5, ENSMUSG00000040078, Gm43936, Anxa4, Gm44152, Nfu1, Rpn1, Kbtbd12, Mcm2, Gm44207, Gm44236, Slc6a6, Uba3, ENSMUSG00000098674, ENSMUSG00000107751, Gm43935, Ogg1, Gm15492,
Creld1, Efcab12, Zfp422, Zfp248, Lrtm2, Kdm5a, Tpi1, Ltbr, Tnfrsf1a, ENSMUSG00000101191, Ndufa9, Rad51ap1, Tulp3, Gm26770, Foxm1, Itfg2, Gm44067, BC064078, Etv6, Hebp1, Cmas, St8sia1, Gm15687, Mrps35, ENSMUSG00000063171,
Gm20553, Tfpt, Prpf31, Tmc4, Rps9, Leng8, D030047H15Rik, Hspbp1, Gm24537, Ube2s, Isoc2a, Nat14, Zfp524, Fiz1, Gm44973, ENSMUSG00000075906, Zfp583, Zfp28, Zfp418, Zfp110, Rps5, Ube2m, Napa, Slc8a2, Ccdc9,
Zc3h4, Prkd2, Dact3, 9330104G04Rik, Dmpk, Ercc1, Ckm, Gm16174, Pvr, ENSMUSG00000090075, Gm44971, Rab4b, Coq8b, Numbl, ENSMUSG00000084974, Zfp607a, Zfp974, Zfp780b, Eid2, Paf1, Med29, Gm44702, Ech1, Map4k1, Eif3k,
Ggn, Yif1b, Spint2, Zfp30, Cox7a1, Rbm42, Haus5, Gm21982, Gramd1a, Zfp507, E130304I02Rik, Plekhf1, Pop4, Gm28453, Gm33989, Zfp788, Zfp975, Etfb, Etfbl, 1700028J19Rik, 2410002F23Rik, Gm28496, ENSMUSG00000108322, Med25, Scaf1,
Nosip, Prrg2, Fcgrt, Tead2, Lin7b, Ftl1, ENSMUSG00000110350, Bcat2, ENSMUSG00000109602, Lmtk3, Grin2d, Tmem143, Syngr4, Tmem86a, Gm45474, Zdhhc13, Svip, Cyfip1, Nipa2, ENSMUSG00000087178, Herc2, Gm34121, Ube3a, ENSMUSG00000096893, Gm45054,
Chsy1, Gm45080, Gm10974, Lrrk1, Nr2f2, Chaserr, Akap13, Mrps11, Mrpl46, Abhd2, ENSMUSG00000108387, Fanci, ENSMUSG00000108616, Arpin, Idh2, Ngrn, Furin, Pde8a, 2900076A07Rik, Fsd2, Adamtsl3, Gm44917, Stard5, Gm16638, ENSMUSG00000085080,
Tlnrd1, Zfand6, 2610206C17Rik, Nox4, Tmem135, Gm44995, Fzd4, Ccdc89, Ccdc90b, Nars2, C230038L03Rik, Thap12, ENSMUSG00000086477, Spcs2, Mrpl48, P2ry2, Fchsd2, Xntrpc, Rnf121, Xndc1, Trim68, Tpp1, Gm23100, Ipo7, Ampd3,
Dkk3, Btbd10, 1110004F10Rik, ENSMUSG00000087621, Pik3c2a, ENSMUSG00000108461, Gm32676, Nucb2, Arl6ip1, Syt17, Itpripl2, ENSMUSG00000108979, ENSMUSG00000109404, Ldaf1, ENSMUSG00000109445, Uqcrc2, Mosmo, ENSMUSG00000097343, ENSMUSG00000053081, Usp31, Gga2, Tnrc6a, Kdm8, Tufm, Il27,
Mapk3, Gm44856, Tmem219, Mvp, Zfp771, Zfp764l1, Rnf40, Cfap119, Ctf1, Vkorc1, Cox6a2, Mcmbp, Zranb1, Fgfr2, Ctbp2, Uros, Bccip, ENSMUSG00000109635, Cdhr5, Taldo1, Gatd1, Chid1, Ctsd, Lsp1, Kcnq1,
Gm38321, Phlda2, Nap1l4, Cars1, ENSMUSG00000086828, Ppfia1, Pnpla6, Gm31463, Col4a1, Col4a2, Cul4a, Pcid2, Champ1, Coprs, Fbxo25, Arhgef10, Agpat5, Xkr5, Slc25a15, 1810012K16Rik, Gpat4, ENSMUSG00000103925, Gm24335, Ido1, Ash2l,
Fnta, Rnf170, Hook3, Gm45692, Eif4ebp1, Mak16, Gm45587, AI429214, Zdhhc2, Sorbs2, Acsl1, Irf2, Gm16675, Gm31786, Wwc2, Aga, Gm24375, Hand2, Hand2os1, Sap30, Palld, Msmo1, Tmem192, Gm45242, Naf1,
Psd3, Atp6v1b2, Slc18a1, Zfp964, Gm20422, Pbx4, Borcs8, Rfxank, ENSMUSG00000087408, Klhl26, Gdf15, Pde4c, Bst2, Pgls, Unc13a, Zfp709, Zfp882, Rab8a, Fam32a, Smim7, Hmgxb4, Usp38, Samd1, Palm3, Gm26887,
Nacc1, Trmt1, Nfix, Prdx2, Rnaseh2a, Thsd8, Wdr83, Wdr83os, Vps35, Orc6, ENSMUSG00000106513, Siah1a, ENSMUSG00000074178, N4bp1, ENSMUSG00000098434, Cnep1r1, Heatr3, ENSMUSG00000055968, Mir7071, Tent4b, Aktip, Gm45427, Gnao1, Gm30606, Bbs2,
Gins3, Setd6, Gm33023, ENSMUSG00000099465, Hsd11b2, Pard6a, Acd, Tsnaxip1, Dpep3, Ddx28, Cdh3, Cdh1, Sntb2, Nqo1, Txnl4b, Dhx38, Vac14, Mlkl, Zfp1, Bcar1, Cmip, Mlycd, ENSMUSG00000110453, Klhl36, Zdhhc7,
A130014A01Rik, Zfpm1, Gm45353, Mvd, Cdt1, Ankrd11, 2810013P06Rik, Cdk10, Def8, Afg3l1, Drc4, Abcb10, Galnt2, Fam89a, Tarbp1, ENSMUSG00000110498, Gm26397, Tomm20, Rbm34, Kbtbd3, Aasdhppt, Yap1, Gm45494, Endod1, Fat3,
Pin1, Icam5, Mir1900, Gm47079, Fdx2, Gm49373, Atg4d, Ilf3, Smarca4, Dock6, Rab3d, Zfp653, Gm16845, Gm49318, Zfp599, Gm39307, Gm48330, Vps26b, Ncapd3, Opcml, Ntm, Aplp2, Rpusd4, Sir2l1, Chek1,
Siae, Spa17, Gramd1b, Hspa8, Ubash3b, Mir125b-1, Gm28119, ENSMUSG00000111511, 4930546K05Rik, Mcam, C2cd2l, Rps25, Trappc4, Gm22540, Gm47230, Ddx6, Tmem25, Gm48702, Atp5mg, Bud13, Rexo2, Zc3h12c, Ube2q2, Nrg4, Tspan3,
Snupn, Neil1, Prmt2ip, Loxl1, Nptn, Bbs4, Myo9a, Senp8, Smad3, ENSMUSG00000095892, Spg21, Bnip2, Gm28731, Rnf111, Mindy2, ENSMUSG00000111348, Mapk6, 4933433G15Rik, Sack1b, Klhl31, Elovl5, Eef1a1, Col12a1, Htr1b, Phip,
Gm39384, Tent5a, Syncrip, Zfp949, Gm22717, Gm29395, Chst2, Gm37805, Atp1b3, ENSMUSG00000056418, Rnf7, Gm29387, Gm37166, Aste1, Nek11, Mirlet7g, Alas1, Gm33564, Acy1, Pcbp4, Gm28959, 6430571L13Rik, Gm9917, Gnat1, ENSMUSG00000102375,
Ip6k1, 4930535L15Rik, Gmppb, Dag1, Rhoa, Tcta, Gpx1, Slc25a20, Pfkfb4, Gm38004, ENSMUSG00000025646, Ccdc51, Tma7, Nradd, Nbeal2, Lrrc2, Mlh1, Epm2aip1, Dclk3, Pdcd6ip, 4930520O04Rik, Cmtm8, Gpd1l, Stt3b, D730003K21Rik,
Gm2415, Oxsr1, Acaa1a, Wdr48, Gm2449, Rpsa, Ctnnb1, Vipr1, Lyzl4, Nktr, Higd1a, ENSMUSG00000111079, Gm47130, Exosc7, Zdhhc3, Prickle3, Gm14703, Plp2, Slc35a2, Suv39h1, Kdm6a, Usp11, Elk1, Lonrf3, Nkap,
Dcaf12l1, Zfp280c, Slc25a14, Firre, Hprt1, Mmgt1, Cetn2, Nsdhl, Naa10, Renbp, ENSMUSG00000015290, Gm8522, Vbp1, Tbl1x, Maged1, Msn, Stard8, Igbp1, Snx12, Itgb1bp2, Ogt, Rtl5, Pin4, Uprt, Nap1l3,
Cstf2, Trmt2b, Armcx6, Bex3, Tbc1d8b, Col4a6, Hsd17b10, Gm6620, Pdha1, Rbbp7, Ctps2, Prps2, Gm37144, Alkal1, Vcpip1, Gm39590, A830018L16Rik, ENSMUSG00000099183, Eya1, Trpa1, Gm28095, Gm38342, Ly96, ENSMUSG00000100110, Tfap2b,
Mcm3, Gm20587, Efhc1, Gm28287, ENSMUSG00000102766, Sdhaf4, ENSMUSG00000102495, Gm37580, ENSMUSG00000102093, Prim2, 1700001G17Rik, Zfp451, ENSMUSG00000100280, Arhgef4, Smim39, Fam168b, Plekhb2, Gm37146, ENSMUSG00000102762, Cox5b, Coa5, Rpl31, Gm37265, Cnot11, Snord89,
Il1r2, Gm16894, Il18rap, ENSMUSG00000102676, Gm29041, Ecrg4, Gm8307, Stat4, Hibch, Osgepl1, Ccdc150, Gtf3c3, Gm37370, Coq10b, ENSMUSG00000103030, Hspd1, Hspe1, ENSMUSG00000061863, Rftn2, ENSMUSG00000097649, Mars2, Plcl1, Sgo2a, Aox1, Aox4,
Bzw1, Ppil3, Cflar, Gm29017, Mpp4, Ica1l, Cyp20a1, Ino80dos, Ccnyl1, Plekhm3, Gm28845, Gm28925, Kansl1l, Acadl, Ikzf2, Atic, Fn1, Apol7d, Gm8885, ENSMUSG00000094050, Rpl37a, Arpc2, Tmbim1, Mir26b, Vil1,
Ttll4, Cdk5r2, Gm37744, Abcb6, Gm15178, Chpf, Tmem198, Obsl1, Pax3, Sgpp2, Farsb, Scg2, Cul3, Rhbdd1, Col4a4, Col4a3, Mff, ENSMUSG00000097564, Slc19a3, Sphkap, Mir6353, Dner, Itm2c, Psmd1, ENSMUSG00000087538,
Gm45908, Ptma, Akp3, Prss56, Gm19582, Ugt1a6b, Ugt1a6a, 1700067G17Rik, Gbx2, Gm28721, Gm28723, Gm28199, Lrrfip1, Ilkap, Gm29100, Gpc1, Ankmy1, Rnpepl1, 5033417F24Rik, Capn10, Gpr35, Farp2, Atg4b, St8sia4, Gin1,
Pam, Cdh20, Rnu4atac, ENSMUSG00000107722, ENSMUSG00000090277, Tmem177, Tmem37, Dbi, 3110009E18Rik, Steap3, Htr5b, Nckap5, Ubxn4, Mcm6, Dars1, Thsd7b, Pfkfb2, Gm29427, AA986860, Gm37084, Ikbke, Srgap2, Fam72a, Nucks1, Slc45a3,
Gm29103, Mir135b, Klhdc8a, Nuak2, Nfasc, ENSMUSG00000101102, Sox13, Prelp, Btg2, Cyb5r1, Arl8a, Rnpep, Shisa4, ENSMUSG00000054412, Phlda3, Tnnt2, Gm26568, 9230116N13Rik, Gm37799, ENSMUSG00000104509, Nek7, 4933436E23Rik, Cfh, Kcnt2, Glrx2,
Rgs2, Brinp3, ENSMUSG00000087627, Pla2g4a, Gm9687, Gm29188, Swt1, Trmt1l, Niban1, Gm28610, Arpc5, Rgl1, Smg7, Gm28960, ENSMUSG00000079138, Dhx9, Rgs8, Rgs16, Glul, Teddm2, Mir8114, Gm9530, Ier5, Abl2, Tor3a,
Fam20b, ENSMUSG00000049881, Rasal2, 4930523C07Rik, ENSMUSG00000104111, Gm23528, Rc3h1, Gm37634, Prdx6, Gm22671, Gm29500, Scyl3, Nme7, Blzf1, ENSMUSG00000103383, 4930568G15Rik, Mpc2, Creg1, Styxl2, Gpa33, Tada1, Gm37982, ENSMUSG00000088246, Aldh9a1, ENSMUSG00000095752,
Pbx1, Ddr2, Gm6345, Olfml2b, Dusp12, Gm26620, ENSMUSG00000089838, Fcgr4, Sdhc, Adamts4, Ufc1, Pfdn2, Nit1, Gm37097, Usf1, Ncstn, Copa, Casq1, Atp1a2, Gm37145, Mndal, Or10aa1, Rgs7, Exo1, Akt3,
Zbtb18, Gm26801, Hnrnpu, Gm38300, Gm16564, Sccpdh, Ahctf1, ENSMUSG00000073486, Gm38169, Coq8a, Psen2, Gm31728, Itpkb, Gm37033, Parp1, Acbd3, Gm37406, Nvl, Cnih4, ENSMUSG00000089429, Susd4, Gm37542, Tlr5, Disp1, Taf1a,
Gm37986, Gm38108, Gm37223, Gm37800, Gm38358, Mtarc2, C130074G19Rik, Slc30a10, Gm2061, Gm26169, Gm37896, Cenpf, Ptpn14, Gm38245, Smyd2, Prox1, Prox1os, Flvcr1, Tatdn3, Nsl1, D730003I15Rik, Gm37432, A730013G03Rik, A130010J15Rik, Gm38036,
Cr2, Ppp1r14c, Gm16148, Zbtb2, Rmnd1, Dcph1, Ccdc170, Esr1, Mtrf1l, Gm21321, Ulbp1, B430219N15Rik, Samd5, Epm2a, Gm48697, Gm23680, Phactr2, Fuca2, Aig1, Gm20125, Heca, Ifngr1, Slc35d3, Bclaf1, ENSMUSG00000069713,
ENSMUSG00000111006, Gm26577, ENSMUSG00000112397, Slc18b1, Vnn1, Gm53002, Stx7, Gm15271, ENSMUSG00000081259, Ccn2, Akap7, Gm40617, Arhgap18, Rnf146, Gm30698, Zup1, A830082N09Rik, Dse, Nt5dc1, ENSMUSG00000046463, ENSMUSG00000097742, Gm31378, Tube1, ENSMUSG00000111358, Gtf3c6,
Smpd2, Ppil6, ENSMUSG00000090708, Sesn1, Foxo3, Afg1l, Snx3, Sec63, Sobp, 9030612E09Rik, Prdm1, Hace1, Grik2, Gm48123, Sim1, Gopc, Smpdl3a, Septin10, Sowahc, Dnajb12, Chst3, ENSMUSG00000077090, Unc5b, Adamts14, Gm47594,
Ppa1, Aifm2, Gm5424, Srgn, Ddx50, Herc4, Ctnna3, ENSMUSG00000112267, Reep3, Jmjd1c, Gm49454, Ado, 4930543I11Rik, ENSMUSG00000052426, Gm48023, Cisd1, Rsph14, Upb1, Lrrc75b, ENSMUSG00000055872, Gstt3, Gm20441, Vpreb3, Mir6409, Prmt2,
Dip2a, Slc19a1, Col18a1, Itgb2, Ube2g2, Gm18119, Krtap10-28, Lrrc3, Gatd3a, Pwp2, Gm47992, Mier2, Rnf126, Ptbp1, Gm17134, Kiss1r, Arhgap45, Cbarp, Ndufs7, Gm15122, Pcsk4, Reep6, Atp8b3, Jsrp1, Lsm7,
Timm13, Eef2, Nmrk2, Apba3, Cactin, Fzr1, Gm16105, Gna15, Gm47697, Tle6, BC025920, Gm10778, BC024063, Hcfc2, Gm40723, Washc4, ENSMUSG00000111487, Cry1, Abtb3, Gm47362, Gm47363, ENSMUSG00000112326, Pwp1, Prdm4, Syn3,
ENSMUSG00000054027, Gm30073, Dram1, Slc25a3, Elk3, Snrpf, 4933408J17Rik, Ntn4, Metap2, ENSMUSG00000087798, Gm48126, Gm48868, Gm48882, Gm47599, Mrpl42, Ube2n, Mir3058, ENSMUSG00000112439, Gm34574, Dusp6, Kitl, Alx1, Lrriq1, Pawr, Nav3,
Zdhhc17, Gm30262, Tmem19, Cnot2, Gm31593, ENSMUSG00000112242, Lrrc10, Slc35e3, ENSMUSG00000112711, Grip1os3, Helb, Llph, ENSMUSG00000112716, Lemd3, Rxylt1, Mon2, Usp15, ENSMUSG00000099088, Gm4129, Atp23, Gm30539, Gm47972, Mettl1, Eef1akmt3, Cyp27b1,
F420014N23Rik, Kif5a, Ddit3, ENSMUSG00000092384, LOC139637967, R3hdm2, Stac3, Shmt2, Nxph4, ENSMUSG00000086499, Lrp1, Prim1, Ptges3, Rbms2, Gls2, Gm52965, Pan2, Gm26347, Ikzf4, Cdk2, Dgka, Dnajc14, Gdf11, Gm31793, Eif4enif1,
Drg1, Gm12592, Gm11947, Morc2a, Tug1, Gal3st1, Sec14l2, Gm11032, Ap1b1, Rasl10a, Ewsr1, Gm22471, Urgcp, Pgam2, Gck, Gm11967, Gm11982, Hus1, ENSMUSG00000088861, Sec61g, ENSMUSG00000085091, Pno1, Dnaaf10, Spred2, Gm12037,
ENSMUSG00000096061, Tmem17, Zrsr1, ENSMUSG00000088010, Xpo1, Ahsa2, 1700030C12Rik, Gm47279, Papolg, ENSMUSG00000084769, ENSMUSG00000086725, Mtif2, Rps27a, Clhc1, ENSMUSG00000087474, Psme4, Mpg, Nprl3, Efcab9, Stk10, Fbxw11, Tlx3, Gm12116, Ranbp17, Lcp2,
Spdl1, Mir103-1, ENSMUSG00000080749, Nudcd2, Hmmr, Ccng1, Ublcp1, Ebf1, Gm37695, Sox30, Snord96a, Snord95, Trim7, Cdk2ap1rt, Gm16170, Irgm1, Ifi47, Btnl9, ENSMUSG00000092894, Gfpt2, Cby3, Rufy1, Adamts2, Zfp354c, Hnrnpab,
Nhp2, Rmnd5b, N4bp3, D930048N14Rik, Sec24a, Jade2, Xtbd1, Ube2b, Gm12204, Cdkl3, Mir7671, Csf2, Fnip1, Hint1, Tnip1, Ccdc69, Gm2a, Sparc, Mfap3, Fam114a2, Cnot8, Irgm2, ENSMUSG00000087347, Cfap144, Zfp39,
H3f4, Trim11, 2310058D17Rik, Guk1, Prss38, Gm15755, Snap47, Jmjd4, Gm12262, ENSMUSG00000086536, Tom1l2, Drc3, Dhrs7b, ENSMUSG00000080912, Aldh3a2, Gm45605, Sack1g, ENSMUSG00000083212, Gm55648, Ncor1, Cenpv, Ubb, ENSMUSG00000087120, ENSMUSG00000085748, ENSMUSG00000085762,
Trim16, ENSMUSG00000085532, Cox10, ENSMUSG00000087497, Elac2, Myocd, Myh3, Stx8, Mir6406, Ntn1, Borcs6, ENSMUSG00000088787, Vamp2, Aloxe3, Cntrob, Trappc1, Kcnab3, Tmem88, Efnb3, Atp1b2, Gm12309, Gm24029, Tnfsf13, Polr2a, Plscr3,
Mir6924, Eif5a, Gabarap, Phf23, Acadvl, Dlg4, Zmynd15, Gltpd2, Psmb6, Mink1, 4930544D05Rik, Nup88, Dhx33, Pimreg, Fbxo39, Mybbp1a, ENSMUSG00000105756, Mettl16, Mir6926, Srr, Smg6, Mir132, Mir212, Serpinf1, Gm12336,
Tlcd2, ENSMUSG00000109715, Mir3971, Rph3al, Liat1, Rflnb, Vps53, Timm22, Slc6a4, Git1, Phf12, Aldoc, Slc46a1, Ift20, Tnfaip1, Tmem97, Nlk, Ccnq, Wsb1, Nf1, Suz12, Adap2os, Rhot1, Ccl2, Ccl7,
Gm11422, Slfn9, Mmp28, E230016K23Rik, Heatr6, ENSMUSG00000084666, Synrg, Aatf, Dhrs11, 4930502E09Rik, Tbx2, 2610027K06Rik, Brip1, Brip1os, Ints2, Smg8, Ska2, Prr11, Trim37, Gm11491, Ppm1e, ENSMUSG00000095969, ENSMUSG00000096205, ENSMUSG00000098943, ENSMUSG00000105025,
ENSMUSG00000088184, ENSMUSG00000099291, ENSMUSG00000104856, ENSMUSG00000098925, ENSMUSG00000105115, Septin4, Mtmr4, Supt4a, Tspoap1, Lpo, Mks1, Srsf1, Gm11508, ENSMUSG00000018378, Mrps23, Ccdc182, Akap1, 4930556N13Rik, Dgke, Tmem100, Hlf, 4930405D11Rik, Wfikkn2, Luc7l3, Abcc3,
Mrpl27, Eme1, Xylt2, Gm11542, H1f9, Dlx4, Zfp652, Zfp652os, Hoxb9, ENSMUSG00000075589, Nfe2l1, Mir152, Pnpo, Mrpl10, Lrrc46, Mir8103, Epop, Mir6927, Pcgf2, Pip4k2b, Mir8102, Cwc25, Arl5c, Gm11629, ENSMUSG00000098992,
Stac2, Gm11632, Fbxl20, Csf3, Rapgefl1, Krt222, Krt20, Krtap4-25, Gm52966, Krt13, Krt19, ENSMUSG00000086163, ENSMUSG00000087265, Odad4, Kat2a, Hspb9, Cavin1, Mlx, Tubg2, Gm11615, Ifi35, Brca1, Dusp3, Cfap97d1, Mpp3,
Tmub2, Ubtf, Gpatch8, ENSMUSG00000086283, Eftud2, Dnaaf19, C1ql1, ENSMUSG00000085733, Nsf, ENSMUSG00000106014, Gm11639, Tlk2, Dcaf7, Map3k3, Gm11672, Ftsj3, Icam2, Kpna2, Gm11716, Psmd12, Helz, ENSMUSG00000059706, Cep112, ENSMUSG00000099630, Gna13,
Gm11696, Amz2, Gm11683, Abca8b, Dnai2, Gprc5c, Cd300lb, Fdxr, Hid1, Mrpl58, Jpt1, Gga3, Mrps7, Slc25a19, Recql5os1, Unk, Fbf1, Acox1, Ten1, Srp68, Foxj1, Prpsap1, Cygb, St6galnac2, St6galnac1,
ENSMUSG00000098792, Sec14l1, Gm16045, ENSMUSG00000054418, Tnrc6c, Tha1, ENSMUSG00000088119, Cyth1, C1qtnf1, ENSMUSG00000085548, Eif4a3, Sgsh, Slc26a11, Rnf213, Nptx1, Gm11762, ENSMUSG00000043993, ENSMUSG00000093264, Mir6935, Tspan10, Oxld1, Ccdc137, Mrpl12, Alyref, Anapc11,
Pycr1, Notum, Gps1, Tex19.1, Cybc1, Efr3b, Dnajc27, Adcy3, Itsn2, Gm3625, Wdcp, Klhl29, Gm48076, Slc7a15, Pum2, ENSMUSG00000042976, Laptm4a, Osr1, Gm48774, Cyria, Ddx1, Lratd1, Slc66a3, Pdia6, Gm49330,
Gm49698, 1700030C10Rik, Gm21989, ENSMUSG00000116627, Cpsf3, ENSMUSG00000062352, Iah1, Gm19196, 9030624G23Rik, Grhl1, Cmpk2, Gm24326, Rps7, Fam110c, Dld, 5430401H09Rik, ENSMUSG00000092931, F730043M19Rik, Gm9368, Hdac9, Gm24429, Gm48237, Tspan13, Ifrd1, Gm7008,
Mir1938, Pnpla8, Gm47096, Foxg1, Gm34304, Prkd1, Dtd2, ENSMUSG00000064489, ENSMUSG00000064663, Npas3, Egln3, Snx6, Baz1a, Gm20403, Ppp2r3c, Prorp, Rpl18a-ps1, Ralgapa1, ENSMUSG00000046747, ENSMUSG00000092949, ENSMUSG00000093300, Pax9, Gm2649, Mia2, Fbxo33,
Lrr1, 9330151L19Rik, Gm49383, Klhdc1, Arf6, ENSMUSG00000052673, Vcpkmt, L2hgdh, Dmac2l, Atl1, Map4k5, Pygl, F730035M05Rik, ENSMUSG00000114005, Timm9, 2700049A03Rik, ENSMUSG00000113278, ENSMUSG00000114028, L3hypdh, Gm48143, Mnat1, ENSMUSG00000087700, Sertad4b-ps, Gm39473, Sgpp1,
Syne2, Zbtb25, Hspa2, Ppp1r36, ENSMUSG00000073000, Plekhg3, Mir5135, Sptb, Churc1, Rab15, Rad51b, 9430078K24Rik, Zfp36l1, Gm30025, Gm47852, Gm26796, Susd6, Gm47941, Gm49654, Sipa1l1, Gm48242, Dpf3, Riox1, Gm26571, Acot6,
ENSMUSG00000113776, ENSMUSG00000113052, Zfp410, Gm47484, Fcf1, Arel1, Pgf, Gm46369, Acyp1, Zc2hc1c, Nek9, Tmed10, Gm47819, ENSMUSG00000113940, Gm48008, Esrrb, Angel1, Cipc, Tmed8, Nrxn3, Gm23195, Gm18504, Kcnk10, Gm47139, Gm47132,
Psmc1, Gm10433, Gm48296, Gm10432, Gm48771, Ppp4r3a, D130020L05Rik, Cpsf2, Ndufb1, Gm37019, Btbd7, Otub2, Ifi27, Serpina16, Serpina1b, Syne3, Ccdc85c, Evl, Degs2, Yy1, Gm34220, Wars1, Wdr25, ENSMUSG00000097451, Gm47187,
Ppp2r5c, Gm19605, ENSMUSG00000113361, Gm48630, Gm48632, Traf3, ENSMUSG00000097381, ENSMUSG00000097081, Tnfaip2, Gm266, Eif5, Mark3, 2810029C07Rik, Ckb, Gm15995, Klc1, Gm38123, Tmem179, Akt1, Jag2, Pacs2, Ighv2-2, ENSMUSG00000095429, Ighv7-2, Ighv7-4,
Ighv10-2, Ighv1-12, ENSMUSG00000095204, ENSMUSG00000104593, Ighv1-69, Gm20613, Cdca7l, Itgb8, Tasor2, ENSMUSG00000113259, Net1, Klf6, Pitrm1, Larp4b, Dip2c, Zmynd11, Actn2, Ero1b, ENSMUSG00000094865, Tbce, AW209491, Gli3, ENSMUSG00000097806, Gm48503, Yae1d1,
Gm48778, Amph, Gm18131, Epdr1, Zscan26, Zkscan4, Zkscan8, H2ac13, H2bc13, H2ac14-ps, H2bc14, H2bc22, Prss16, Gm11292, ENSMUSG00000104608, H2bc12, H2ac12, H4c9, H2bc11, H2ac11, ENSMUSG00000105433, H2ac10, ENSMUSG00000105109, H3c7, H2bc9,
H2bc8, H2ac8, ENSMUSG00000104771, H2bc7, H2ac7, ENSMUSG00000105924, H3c4, H1f6, Hfe, H4c2, ENSMUSG00000075029, Gm11340, Sox4, E2f3, A530084C06Rik, Gm48883, Gm6093, Gm47916, Bphl, Tubb2a, Gm47065, Tubb2b, Gm6129, Gm47157, 1700011B04Rik,
Gm48703, Gm26395, Gm47730, Ssr1, Dsp, ENSMUSG00000103789, Snrnp48, ENSMUSG00000114525, Bmp6, ENSMUSG00000114638, Gm48056, Gm47509, Slc35b3, ENSMUSG00000096932, Gm23972, ENSMUSG00000114662, ENSMUSG00000085759, ENSMUSG00000100071, Phactr1, ENSMUSG00000088527, Tbc1d7, Ranbp9, Gm34276, Gm47460, Atxn1,
Fam8a1, Id4, A330033J07Rik, Fam120a, Wnk2, Card19, Fgd3, Cenpp, Nol8, Gm26651, Syk, 9530014B07Rik, Gm48622, ENSMUSG00000025867, Thoc3, Arl10, Unc5a, Uimc1, Fam193b, Tmed9, Caml, Fbxl21, ENSMUSG00000098962, Gkap1, Hnrnpk,
ENSMUSG00000021557, ENSMUSG00000114526, Naa35, Gm47269, Gm48397, ENSMUSG00000114452, Ctsr, ENSMUSG00000095905, Gm3325, ENSMUSG00000113504, Gm48228, Zfp808, ENSMUSG00000076246, Zfp935, Gm49359, Zfp934, Zfp1008, ENSMUSG00000095020, Platr25, ENSMUSG00000096098, Gm5141, ENSMUSG00000113637, Aopep, Gm47586, Gm47603,
Habp4, Cntnap3, Gm40983, Zfp712, ENSMUSG00000114516, Rslcan18, F630042J09Rik, Zfp457, Zfp459, Zfp874a, Gm38307, Zfp874b, Zfp87, Gm26965, Zfp729b, Zfp738, Gm48894, Zfp85, Zfp493, Zfp273, Krabd5, 4930525G20Rik, Srd5a1, Nsun2, Tert,
Ahrr, Ccdc127, Zfp825, Gm49763, Glrx, Arb2a, Pou5f2, Arrdc3, ENSMUSG00000089827, Adgrv1, ENSMUSG00000114372, Mef2c, Rasa1, Cox7c, Edil3, Atg10, Ssbp2, Ckmt2, Gm47075, ENSMUSG00000093106, Lhfpl2, Ap3b1, Gm9776, Tbca, Pde8b,
ENSMUSG00000113379, Gm34388, Gm807, ENSMUSG00000114282, Mccc2, Serf1, ENSMUSG00000097022, Smn1, Marveld2, Kdg4, Pik3r1, Gm47851, Nln, Ppwd1, Cenpk, Adamts6, Dimt1, AI197445, Rab3c, Mier3, Setd9-ps, Gm15287, Map3k1, ENSMUSG00000085204, Ankrd55,
Gm48876, Gm8795, Hspb3, Ndufs4, Fst, Gm47040, Isl1, Parp8, Gm18945, Mrps30, ENSMUSG00000097411, Gm47330, 4833420G17Rik, Nim1k, ENSMUSG00000114369, Anxa2r2, D830030K20Rik, Gm2956, ENSMUSG00000091563, Gm3248, ENSMUSG00000090363, Abhd6, Acox2, Fam107a, Atxn7,
Gm48860, Slc4a7, Gm47794, Ngly1, Gm47797, Nr1d2, Rtraf, Gng2, Saysd1, Kcnk5, Nudt13, Cfap70, Ppp3cb, 1810062O18Rik, ENSMUSG00000095087, Plau, Gm37590, Dlg5, ENSMUSG00000114575, Rps24, Gm47920, Anxa11, Slmap, Dennd6a, Il17rd,
Arhgef3, Ccdc66, Wnt5a, Gm48005, Cacna2d3, Dcp1a, Prkcd, Gnl3, Nisch, Tnnc1, Dnah1, Gm49217, Gm49309, Timm23, Parg, Gm48914, A630023A22Rik, Gm49201, Gm17110, Gm49012, Gm49024, ENSMUSG00000065894, Prxl2a, Mat1a, Gm17155,
Ero1a, 4933425B07Rik, Gm49319, Gm18811, Ktn1, ENSMUSG00000021846, Tmem260, 4930572G02Rik, Ap5m1, Exoc5, Naa30, Parp2, Rpph1, Osgep, Apex1, Pip4p1, Gm49342, Pnp, Mettl17, Gm49086, Hnrnpc, Trav7-1, Trav9n-1, Trav9-4, Traj34,
Traj33, Traj32, Oxa1l, Mir6948, Ppp1r3e, Cmtm5, Mhrt, ENSMUSG00000093452, ENSMUSG00000100162, Jph4, Pck2, Fitm1, Gm15932, Psme1, Adcy4, Cma2, Gja3, Eef1akmt1, 1700039M10Rik, Fgf9, Spata13, Sgcg, Arl11, Spryd7, Kcnrg,
Dleu2, Gm37820, Ints6, Defb43, Fdft1, Gata4, Mtmr9, Adra1a, Dpysl2, Gm5464, ENSMUSG00000114621, Stc1, ENSMUSG00000114833, Chmp7, Rhobtb2, ENSMUSG00000114446, Gm49417, Xpo7, Fndc3a, Lpar6, Rb1, Sucla2, Erich6b, 1700108F19Rik, Gm49001,
Tnfsf11, Gm18368, Naa16, Mtrf1, Kbtbd6, Sugt1, Tdrd3, Bora, Mzt1, Pibf1, Dis3, ENSMUSG00000115319, ENSMUSG00000053821, Mycbp2, Slain1, ENSMUSG00000093192, Ednrb, Gm25724, Rbm26, Ndfip2, Tgds, Gpr180, Hs6st3, Ipo5, Ubac2,
ENSMUSG00000102112, Fgf14, ENSMUSG00000115490, Selenop, Rimoc1, Gm2093, C9, Rictor, Osmr, Gm38282, Slc1a3, Nadk2, Lmbrd2, Skp2, Agxt2, Gm17044, Rai14, Slc45a2, Adamts12, Sub1, Mtmr12, ENSMUSG00000104911, Basp1, Gm5468, Zfp622,
Marchf6, Cpq, Rpl30, ENSMUSG00000115685, Rida, Pop1, Nipal2, Vps13b, Gm24771, Gm15941, Gm35019, ENSMUSG00000115009, 2310043O21Rik, Gm49097, ENSMUSG00000115230, 9330182O14Rik, Angpt1, ENSMUSG00000097805, Eif3e, Tmem74, Ebag9, Gm49185, Gm19303, Eif3h, Med30,
Ext1, Taf2, Dscc1, Mtbp, Sntb1, Gm49210, Has2os, Tbc1d31, Fbxo32, Gm7691, Sqle, Trib1, ENSMUSG00000098308, Gm21798, Hhla1, Kcnq3, ENSMUSG00000116289, Gm5217, Ptk2, Gm49066, Dennd3, ENSMUSG00000099958, Them6, Lynx1, Gm28069,
Gm28113, ENSMUSG00000099034, Rhpn1, Gm9568, Iqank1, Parp10, Oplah, Gpaa1, Zftraf1, Ppp1r16a, Foxh1, Gpt, Lrrc14, Recql4, C030006K11Rik, Zfp251, Commd5, 1110038F14Rik, Gm49540, Ift27, Gm49694, Tst, ENSMUSG00000115854, Il2rb, Card10,
Cdc42ep1, Lgals2, H1f0, Gm49544, Ankrd54, Micall1, Polr2f, 1700088E04Rik, Pla2g6, Csnk1e, Kcnj4, Gm49552, Josd1, Nptxr, Pdgfb, Tnrc6b, ENSMUSG00000103520, L3mbtl2, Snu13, Srebf2, Smim45, Pheta2, Cyp2d22, Gm20324, Nfam1,
Cyb5r3, Gm49463, ENSMUSG00000075511, Bik, Pnpla3, Mir6392, Parvb, Arhgap8, Gm20556, AU022754, Lncppara, Pkdrej, Cerk, ENSMUSG00000086424, Tbc1d22a, Gm49467, Zbed4, ENSMUSG00000093831, Pim3, Trabd, 1810021B22Rik, Mapk11, Sbf1, Adm2, Cpt1b,
C230037L18Rik, Kif21a, Abcd2, Lrrk2, Zcrb1, Pphln1, ENSMUSG00000095169, Gm23129, Gm49173, Slc38a1, Slc38a4, Gm32885, Rpap3, Snora2b, Rnd1, Fkbp11, Wnt10b, Gm49437, ENSMUSG00000116506, Tuba1b, ENSMUSG00000116223, Gm49449, Gm25999, Gm49458, Aqp5,
Racgap1, Smarcd1, ENSMUSG00000116311, Gm5475, Slc11a2, Pou6f1, Dazap2, ENSMUSG00000097093, Cela1, Tmdd1, Krt86, ENSMUSG00000116132, Krt18, Soat2, Itgb7, Hoxc13, Hotair, ENSMUSG00000098572, Hoxc4, Gm49482, Pde1b, Zfp174, ENSMUSG00000093262, Dnaja3, Mgrn1,
Sec14l5, Nagpa, Alg1, Pmm2, Tmem186, Carhsp1, Txndc11, Gspt1, Mir1945, ENSMUSG00000109857, Bfar, Pphln1-ps1, A930007A09Rik, Ifitm7, Cep20, Spidr, Spag6l, Gm49580, Prodh, Ranbp1, Trmt2a, Tango2, Gm49588, Cdc45, Ufd1,
2510002D24Rik, Gm28539, B3gnt5, A930003A15Rik, ENSMUSG00000099233, Gm49598, Yeats2, Ap2m1, Abcf3, Gm15760, Alg3, Eef1akmt4, Eef1ece2, Ece2, Eif4g1, Gm49750, Mir7680, Magef1, Ehhadh, Liph, Fetub, Bcl6, Gm37419, A230028O05Rik, AU015336,
Fgf12, Mb21d2, Gm49636, Atp13a3, ENSMUSG00000116570, ENSMUSG00000087605, Acap2, ENSMUSG00000116793, ENSMUSG00000096112, Pigx, Cep19, Gm25848, Tm4sf19, Tfrc, Lrch3, Iqcg, Rpl35a, Heg1, Itgb5, Gm15829, Ccdc14, Hspbap1, Parp14, ENSMUSG00000086324, ENSMUSG00000116821,
Eaf2, Golgb1, Gm49599, Gm49600, Rabl3, Gtf2e1, Lrrc58, Gsk3b, ENSMUSG00000095395, ENSMUSG00000105863, Cox17, ENSMUSG00000095464, Popdc2, Pla1a, ENSMUSG00000097576, Timmdc1, Arhgap31, Tigit, Naa50, Atp6v1a, Cfap44, Boc, Mir3081, Atg3, Slc35a5,
Tagln3, Dppa2, Morc1, Cd47, Cep97, ENSMUSG00000102101, Abi3bp, Tmem45a, Gm15839, Tomm70a, Tbc1d23, Col8a1, Crybg3, Vgll3, Cadm2, Robo2, Rbm11, Gm37606, D16Ertd472e, Chodl, Mir155hg, App, Gm32865, Gm25896, Rwdd2b,
Cct8, B130034C11Rik, ENSMUSG00000055972, Tiam1, Sod1, Synj1, Gm29805, Pigp, Dyrk1a, Gm41505, 1600002D24Rik, Gm49953, Hmgn1, Sh3bgr, Mx2, C2cd2, Zbtb21, Tiam2, 3300005D01Rik, Tulp4, Rsph3b, Gm49719, ENSMUSG00000023809, Pde10a, Qki,
ENSMUSG00000099384, Map3k4, 4732491K20Rik, Mas1, Mrpl18, Tcp1, Acat3, Wtap, ENSMUSG00000085705, Thbs2, Phf10, ENSMUSG00000116851, Tbp, Psmb1, Rgmb, BC002059, Gm5165, Zfp947, Gm7072, Zfp945, Zfp40, Thoc6, Grep1, Kremen2, Srrm2,
Mir5125, Prss22, Gm50066, ENSMUSG00000098964, Kctd5, Tbc1d24, Traf7, Rab26os, Rab26, ENSMUSG00000117423, Tsc2, Nthl1, Syngr3, Noxo1, Gfer, Tbl3, Hs3st6, Spsb3, Nubp2, Nme3, Cramp1, Clcn7, Chtf18, Rpusd1, Msln,
Haghl, Ccdc78, Gm50367, Wdr24, Jmjd8, Mir3082, Rhbdl1, Prr35, D630044L22Rik, Rab11fip3, ENSMUSG00000118105, Mrpl28, Rgs11, Arhgdig, Hba-ps4, Ergic1, ENSMUSG00000118147, Mir3083, Gm50295, Hmga1, Gm49774, Ilrun, Snrpc, Taf11, Def6,
Fkbp5, Gm49868, ENSMUSG00000117007, Rab44, Mtch1, Fgd2, Gm50016, ENSMUSG00000086534, Btbd9, Gm50240, Rsph1, Gm38099, ENSMUSG00000013562, Pknox1, ENSMUSG00000093323, Gm50455, Gm50222, 2310015A16Rik, ENSMUSG00000097305, Brd4, Gm26549, ENSMUSG00000084600, Cyp4f17, Gm50046, Zfp799,
Cyp4f41-ps, Zfp472, Zfp81, Zfp414, Marchf2, ENSMUSG00000092602, Ndufa7, Rps28, ENSMUSG00000098621, Daxx, BC051226, Pfdn6, Wdr46, B3galt4, Rps18, Vps52, Slc39a7, Rxrb, Gm20427, Notch4, Pbx2, Rnf5, Fkbpl, Gm20461, Atf6b,
Tnxb, Nelfe, Skic2, Ehmt2, Hspa1b, Ddah2, Ly6g6c, D17H6S53E, Gm20522, Prrc2a, Gm17705, Gm16181, H2-Q4, ENSMUSG00000079505, Cchcr1, Tcf19, Psors1c2, Cdsn, Gtf2h4, Ddr1, ENSMUSG00000093921, ENSMUSG00000086867, 4833427F10Rik, Tubb5, Nrm,
H2-T22, Gm6034, H2-T13, ENSMUSG00000092612, Gm29402, Gm20391, Trim39, Trim26, Rnf39, Zfp57, Or2i1, 9130008F23Rik, Tnfrsf21, Adgrf5, Mymx, Mrpl14, Tmem63b, 4930542M03Rik, Rsph9, Mad2l1bp, Polr1c, Yipf3, Tjap1, Ttbk1, Rrp36,
Cnpy3, Bicral, Ubr2, Trerf1, AI661453, Cimip3, Tomm6, Gm49946, Daam2, Efhb, Kat2b, Slc5a7, Shd, Stap2, Kdm4b, Safb2, Safb, Ranbp3, Dus3l, Crb3, Gm46575, Gm49862, Vapa, Ppp4r1, ENSMUSG00000117229,
Mtcl1, Gm49937, Zbtb14, ENSMUSG00000117069, ENSMUSG00000073374, Akain1, ENSMUSG00000096988, Dlgap1, ENSMUSG00000097154, Ndc80, Mettl4-ps1, ENSMUSG00000117637, Gm31645, Gm6276, Crim1, ENSMUSG00000117648, ENSMUSG00000087959, Eif2ak2, Cebpzos, ENSMUSG00000117047, Rmdn2, Gm37555, Gemin6, ENSMUSG00000117375, Map4k3,
Slc8a1, Eml4, Mta3, ENSMUSG00000117431, ENSMUSG00000117446, ENSMUSG00000117393, Thada, Camkmt, Gm26005, Gm50041, ENSMUSG00000117398, Gtf2a1l, Gm49997, Mettl4, 2700099C18Rik, Map3k8, 4833419F23Rik, Gm50096, Gm50024, Jcad, Zeb1, ENSMUSG00000103138, ENSMUSG00000117359, Rab18, Wac,
ENSMUSG00000117505, Gm7527, ENSMUSG00000117641, Colec12, Gprasp3, Cabyr, Gm49970, Gm29992, Gm50097, Dsc2, B4galt6, Dtna, Zfp35, Ino80c, Mocos, Ercc3, Nme5, Brd8dc, Cdc23, Gm22200, Snhg4, Matr3, Prob1, Ecscr, Smim33,
Gm41693, C330008A17Rik, Nrg2, Pfdn1, Cd14, Ndufa2, Ik, Wdr55, Dnd1, ENSMUSG00000065145, Pcdha1, Pcdha11, Pcdhb5, Pcdhb7, Pcdhb22, 3222401L13Rik, Pcdhgc3, BC037039, Pcdhgc4, Pcdhgc5, Fgf1, Lars1, ENSMUSG00000117926, Ppp2r2b, A930012L18Rik,
ENSMUSG00000103616, Cdo1, 9130209A04Rik, Gm50439, Snx2, C330018D20Rik, ENSMUSG00000086607, Gm19519, Smim3, Rbm22, Synpo, Rps14, Cd74, Arsi, Hmgxb3, ENSMUSG00000093026, Mir378a, Gm25834, Arhgef37, Bvht, Adrb2, Gm9949, Apcdd1, Gm50128, Wdr7,
Fech, Atp8b1, Gm50352, ENSMUSG00000117992, Sec11c, Mppe1, Impa2, Afg3l2, Seh1l, Gm26910, Ldlrad4, ENSMUSG00000117891, Rnmt, Mims1, ENSMUSG00000117889, Mex3c, Smad4, Elac1, Ska1, ENSMUSG00000088689, ENSMUSG00000088144, Lipg, Rpl17, Gm23301, Gm26202
